# 2-APB

Organism: Homo sapiens
Source: Harmonizome dataset DGIdb Drug Targets 2026
Set type: drug
Association: protein-drug associations by data aggregation and curation
Measurement: association by data aggregation

Genes (16):
TRPM6 TRPC1 TRPC7 TRPV6 TRPC4 TRPC3 TRPM2 TRPM3 TRPC6 TRPC5 ALOX15B TRPV1 ALOX15 VDR CYP1A2 CYP3A4

Link: https://dgidb.org/results?searchType=drug&searchTerms=2-APB
